hsa-miR-32
Homo sapiens, miRecords validated targets

Validated targets (1):
- TAF6L (TATA-box binding protein associated factor 6 like): PMID 18728182
